PMC9538974-JCB 202111137 TableS3.xlsx-AD16 EX527 Down Genes GO BP-Unnamed 14
Homo sapiens, Enrichr library Rummagene signatures

Study: PMC9538974
Set type: gene sets mined from supplementary tables of open-access papers
Resource: https://rummagene.com/

Labelled down (11):
- ADIPOQ (adiponectin, C1Q and collagen domain containing)
- DDIT4 (DNA damage inducible transcript 4)
- DPEP1 (dipeptidase 1)
- GPD1 (glycerol-3-phosphate dehydrogenase 1)
- HGF (hepatocyte growth factor)
- IGF1 (insulin like growth factor 1)
- LEP (leptin)
- LPL (lipoprotein lipase)
- NDNF (neuron derived neurotrophic factor)
- PEX7 (peroxisomal biogenesis factor 7)
- PSMD14 (proteasome 26S subunit, non-ATPase 14)
